Disease: hymenolepiasis
Species: Caenorhabditis elegans
Database: Alliance of Genome Resources disease annotations
Description: A parasitic helminthiasis infectious disease that involves infection of the bowel by Hymenolepis nana or Hymenolepis diminuta. The symptoms include diarrhea, gastrointestinal discomfort, itchy anus, poor appetite and weakness.
Identifier: DOID:10074
Synonyms: dwarf tapeworm infection; Hymenolepiases; Hymenolepis Infection; Hymenolepis Infections; hymenolepis infectious disease
Parent terms: is a parasitic helminthiasis infectious disease; is a Cestode Infections
Evidence codes: IEA electronic annotation

Associated genes (1):
- tol-1 (TIR domain-containing protein): marker via orthology, IEA based on Tlr4 (Rno)
